# urinary bladder smooth muscle contraction

Organism: Homo sapiens
Source: Harmonizome dataset GO Biological Process Annotations 2025
Set type: biological process
Association: gene-biological process associations from curated gene annotations
Measurement: association by literature curation

A process in which force is generated within smooth muscle tissue, resulting in a change in muscle geometry. This process occurs in the urinary bladder. Force generation involves a chemo-mechanical energy conversion step that is carried out by the actin/myosin complex activity, which generates force through ATP hydrolysis. The urinary bladder is a musculomembranous sac along the urinary tract. (Gene Ontology, GO_0014832)

Genes (2):
- ATP2B4 (ATPase plasma membrane Ca2+ transporting 4)
- KCNMA1 (potassium calcium-activated channel subfamily M alpha 1)

Link: http://amigo.geneontology.org/amigo/term/GO:0014832
